MP:0001496 audiogenic seizures
Mus musculus, Enrichr library MGI Mammalian Phenotype 2017

Set type: genes associated with a phenotype

Genes (13):
Adgrv1, Fmr1, Gabbr1, Gng3, Lgi1, Pah, Mbp, Prrt2, Senp2, Tecta, Thrb, Tpp1, Ube3a
